Organism: Homo sapiens
Source: miEAA, NPInter mature

microRNAs (69):
hsa-miR-1-3p, hsa-miR-106a-3p, hsa-miR-1183, hsa-miR-130a-3p, hsa-miR-130b-3p, hsa-miR-1323, hsa-miR-1537-3p, hsa-miR-193b-3p, hsa-miR-199a-3p, hsa-miR-199b-3p, hsa-miR-19a-3p, hsa-miR-19b-1-5p, hsa-miR-206, hsa-miR-20b-3p, hsa-miR-214-3p, hsa-miR-216b-5p, hsa-miR-219a-2-3p, hsa-miR-22-3p, hsa-miR-221-3p, hsa-miR-222-3p, hsa-miR-301a-3p, hsa-miR-301b-3p, hsa-miR-3120-3p, hsa-miR-3132, hsa-miR-3164,
hsa-miR-3180-3p, hsa-miR-33a-3p, hsa-miR-371a-3p, hsa-miR-373-3p, hsa-miR-425-3p, hsa-miR-4254, hsa-miR-4259, hsa-miR-4295, hsa-miR-4307, hsa-miR-451a, hsa-miR-454-3p, hsa-miR-455-3p, hsa-miR-466, hsa-miR-505-3p, hsa-miR-518a-3p, hsa-miR-519a-3p, hsa-miR-519b-3p, hsa-miR-519c-3p, hsa-miR-520a-3p, hsa-miR-520f-3p, hsa-miR-525-3p, hsa-miR-527, hsa-miR-545-3p, hsa-miR-548a-3p, hsa-miR-548e-3p,
hsa-miR-548f-3p, hsa-miR-548g-3p, hsa-miR-548o-3p, hsa-miR-548u, hsa-miR-548x-3p, hsa-miR-556-3p, hsa-miR-569, hsa-miR-603, hsa-miR-613, hsa-miR-616-3p, hsa-miR-619-3p, hsa-miR-626, hsa-miR-635, hsa-miR-649, hsa-miR-652-3p, hsa-miR-655-3p, hsa-miR-665, hsa-miR-877-3p, hsa-miR-888-3p

microRNA set: KCTD10
